BNC1 human tf ARCHS4 coexpression
Homo sapiens, Enrichr library ARCHS4 TFs Coexp

Set type: genes whose expression correlates most with the named gene across public RNA-seq samples
Resource: http://amp.pharm.mssm.edu/archs4

Genes (299):
C22orf23, OR3A2, DSG3, PPP4R1, TACSTD2, RAB11FIP5, CYP27B1, SH3RF2, P4HA2, TNS4, CTC-518B2.8, LAMB3, SEMA3C, MMP10, DSE, TINAGL1, KCNMA1, FGFBP1, MICALL1, LDLR, LAMC2, AKAP3, GJB6, H2BC21, DUSP7,
DCAF4L1, ANXA8L1, GJB5, CH507-42P11.2, F3, RBM24, CPA4, SHC1, ANXA8, TUBA3E, VN1R32P, ITGB1, IRF6, IL20RB, CCNL1, ANHX, RP11-613F7.1, DDX39B, KRT6C, PLCH2, H2AX, PTPN14, DDX43, CD109, OVCH1,
NDST1, SLK, HSF5, ANXA3, SPRR1B, URB1, BCAR3, ZNF185, TPTE, GJB2, JUP, CAV2, MDFI, PLXNA1, GNB1L, PHLDB2, TBC1D2, KRT5, ANKRD27, LRRC8A, AP2A1, FAM162B, KIF13A, BEND3P3, TPM4,
AMOTL1, RARG, AL590762.7, KRT7, DAZL, IGSF3, TMPRSS3, SPESP1, ESRP1, YAP1, TENM2, VEGFC, AMIGO2, HR, S100A2, ITGB4, PNLIPRP3, DSC3, PKP3, TRIP12, RP11-685B14.3, CDH13, MPZL2, PIWIL1, H2BC26,
COL17A1, KRT75, GNPTAB, SMTN, TNFRSF12A, CLIC4, KCTD11, EXT2, PPP1R26P4, COLEC11, LRRN4, GRHL3, KRT16P3, PTGFRN, CLCA2, KRT6A, SERINC2, PTHLH, RNF17, PTPRK, ANXA2, KDM1B, CDH3, GTF3C4, SLC38A6,
SACK1G, ANLN, GJB4, FSTL3, CLTB, HORMAD1, DSC2, KIRREL3, FBLIM1, TMBIM1, SLC25A52, FN1, PPP1R13L, FERMT1, ALS2CL, ZNF75A, CRYBG2, PKP1, ST6GALNAC2, ITPR3, H2BC6, SDC1, IL1A, PIWIL2, GPR15LG,
RNPEP, TBX18, PNLDC1, SYTL5, HEPHL1, ACTN1, ARHGEF5, KRT6B, GPC1, S100A14, ITGB6, ADGRF4, PHLDA3, LAD1, EPGN, ATP5MF-PTCD1, SNX33, FAM149A, RHOD, BMAL2, LAMA3, HDLBP, RP11-115A14.1, SEPTIN10, DCAF15,
FDPSP3, PLEKHG4, KANK4, ITPKC, KRT16, LAMC1, GJB3, UBE3C, MRTFB, TAX1BP3, KLF5, EFNB1, RYK, CCN6, DCBLD1, TRIM29, CNOT12, LUZP1, NRG1, CALML3, AJUBA, COL7A1, FZD6, GALNT3, TMEM63B,
ABCA12, KLHL10, ADCY9, TGM1, SFN, IGFL3, CAVIN1, CARD10, TENT5B, NECTIN1, EPHB4, TRMT44, VN1R87P, WFDC11, SACK1H, KRT17, ARSI, DSP, TUBB6, MYOF, CAPN1, RBM46, IFFO2, FAT2, JAG2,
PDPN, RP11-597D13.7, AHNAK2, KIRREL1, FRMD6, KRT14, TP63, TNFAIP1, GPR87, C1orf116, GNG12, REM2, LIMA1, RPL4P1, UBAP2, MICAL2, MTND2P23, FLNB, SH2D5, PTPN12, BDKRB2, SOX15, ITGA3, DSG2, TJP1,
PROSER2, SACK1B, NCKAP1, FAT1, FAM3A, EXT1, CBLC, ASB11, CERS3, LPAR3, BMP1, PKP2, GIPC1, KRT16P6, ZNF304, HAS3, SEC14L2, AC013474.4, EPHA2, SOX30, ITGA2, RP11-606P2.1, MYO1B, SPANXN1, CAV1,
SH3PXD2A, AREG, SLC2A9, ZNF546, SEMA3F, TEX2, RIPK4, S100A16, PLEK2, ARTN, CAPN2, ZSCAN2, ADAM15, PTK7, DMRT1, CSPG4P10, CCDC117, SERPINB5, ITGA6, PERP, HDGFL1, OSMR, TCP11, SNAI2
